Organism: Caenorhabditis elegans
Source: WormBase development annotations

Genes expressed at this stage (3):
- egl-27 (Egg-laying defective protein 27;GATA-type domain-containing protein): WBPaper00040986
- ref-1 (Regulator of fusion ref-1): WBPaper00040986
- end-3 (GATA-type domain-containing protein): WBPaper00040986

Life stage: 98 min post first-cleavage Ce
The time period encompassing the 98th minute post first cleavage at 20 Centigrade with respect to Sulston's lineage tree.
Identifier: WBls:0000209
Parent terms: is a occurrent; is a C. elegans life stage occurring during blastula embryo; part of blastula embryo Ce
